Organism: Homo sapiens
Source: Enrichr library Rummagene kinases
Set type: gene sets mined from supplementary tables of open-access papers
Resource: https://rummagene.com/

Genes (10):
GRB2, INS, INSR, MAPK8, PRKCE, PRKCQ, PRKCZ, PTPRF, XYLT2, ZHX2

Gene list: PMC2965702-1755-8794-3-45-S2.XLS-Sheet1-AKT AKT1
Study: PMC2965702
